# GV196771A

Organism: Homo sapiens
Source: DGIdb

Targets (4):
- GRIN2A (glutamate ionotropic receptor NMDA type subunit 2A): inhibitor; GuideToPharmacology
- GRIN2B (glutamate ionotropic receptor NMDA type subunit 2B): inhibitor; GuideToPharmacology
- GRIN2C (glutamate ionotropic receptor NMDA type subunit 2C): inhibitor; GuideToPharmacology
- GRIN2D (glutamate ionotropic receptor NMDA type subunit 2D): inhibitor; GuideToPharmacology
